Armadillo-like helical
Homo sapiens, Harmonizome dataset InterPro Predicted Protein Domain Annotations

Link: https://www.ebi.ac.uk/interpro/entry/IPR011989
Set type: protein domain
Association: protein-protein domain associations by sequence similarity to domain signatures
Measurement: association by computational motif search

Genes (204):
ZYG11A, ARMC7, HEATR5A, PSMD5, API5, RICTOR, PSMD1, MRO, RIC8A, TTC12, SIL1, KPNA1, NCAPD2, DCAF1, DNAJC13, SCYL2, BRAT1, MROH2B, RANBP6, NIPBL, AGBL1, AP2A1, NCAPG, KPNA4, AP2A2,
ARMCX1, SARM1, CTNNB1, RIPOR1, ARMC8, ARVCF, PUM3, SCYL3, LRRK2, TANGO6, SYMPK, IPO8, WDFY3, CUL9, HTT, AP1B1, BTAF1, RIPOR2, EFR3B, HEATR6, IPO13, SERAC1, PUM1, EFR3A, MROH5,
CLASP1, RRP12, ARMC2, TOGARAM1, ODAD2, RIC8B, TEX10, ATXN10, ELMO1, DOHH, GPRASP1, INTS7, PACRGL, MMS19, SAAL1, AP1G2, ARMC10, MROH7, TTI1, HEATR5B, ARMC9, TNPO1, CAB39, IPO4, ATAD2,
UTP20, TMCO6, MROH9, KPNA2, GCN1, ULK4, XPO6, NEK10, CEP104, MROH6, IPO9, AP3B2, CTNND1, KPNA3, SF3B1, HEATR1, ARMCX2, PIK3R4, FRYL, IPO5, INTS4, TOGARAM2, ARMH1, STK36, PPP4R4,
XPOT, ARMC1, ARMC3, ARFGEF1, PRKDC, ARMCX3, PKP3, ECPAS, ATR, KPNA7, COPB1, PSME4, CIP2A, HSF2BP, CKAP5, TERB1, SCYL1, INSC, KIFAP3, ARMCX5-GPRASP2, TBCD, RSPH14, AP4E1, RPTOR, MROH1,
NCAPD3, ZER1, CLASP2, PKP4, PKP2, WDFY4, ARID1B, SPAG6, MON2, APC2, NCAPG2, PUM2, TAF6, IPO11, AP3D1, KPNA6, VAC14, MTOR, HEATR3, CAND2, PKP1, ARMCX5, ARMC6, APC, COPG2,
UNC45B, TRRAP, TBP, AP1G1, CNOT9, ATP6V1H, CSE1L, HSPBP1, PDS5A, NF1, HGH1, TSC2, IFRD2, PPP2R1A, KPNB1, PDS5B, TNPO3, DAAM2, TNPO2, DNAAF5, HECTD1, DAAM1, ARMC12, TRIP12, RTTN,
AP3B1, CAB39L, PPP4R1, XPO1, KPNA5, PPP2R1B, XPO5, HEATR4, ARMC5, IPO7, UNC45A, RIF1, ELMO2, AP4B1, RELCH, RAP1GDS1, ZYG11B, ANKAR, HEATR9, IFRD1, NOP9, CTNND2, COPG1, CTNNBL1, AGTPBP1,
CAND1, GPRASP3, JUP, AP2B1
